GO term: cadmium ion binding
Species: Gallus gallus
Database: Gene Ontology annotations
Description: Binding to a cadmium ion (Cd).
Identifier: GO:0046870
Synonyms: cadmium binding; Cd ion binding
Parent terms: is a transition metal ion binding
Aspect: molecular function
Evidence codes: IBA biological aspect of ancestor; IEA electronic annotation

Genes annotated directly (1):
- SLC11A2 (solute carrier family 11 member 2): enables, IBA; IEA
